fetal hemoglobin quantitative trait locus
Homo sapiens, Enrichr library OMIM Expanded

Set type: genes associated with a disease
Resource: http://www.omim.org/downloads

Genes (83):
- ADCY1 (adenylate cyclase 1)
- ADCY2 (adenylate cyclase 2)
- ADCY5 (adenylate cyclase 5)
- ADORA2A (adenosine A2a receptor)
- ADRB2 (adrenoceptor beta 2)
- AHR (aryl hydrocarbon receptor)
- AIP (AHR interacting HSP90 co-chaperone)
- AKAP13 (A-kinase anchoring protein 13)
- APC (APC regulator of Wnt signaling pathway)
- ARHGEF4 (Rho guanine nucleotide exchange factor 4)
- ARNT (aryl hydrocarbon receptor nuclear translocator)
- AXIN2 (axin 2)
- BUB1 (BUB1 mitotic checkpoint serine/threonine kinase)
- CAV1 (caveolin 1)
- CAV3 (caveolin 3)
- CCND1 (cyclin D1)
- CDK1 (cyclin dependent kinase 1)
- CDX2 (caudal type homeobox 2)
- CEBPA (CCAAT enhancer binding protein alpha)
- CGA (glycoprotein hormones, alpha polypeptide)
- CREB1 (cAMP responsive element binding protein 1)
- CREBBP (CREB binding lysine acetyltransferase)
- CRHR1 (corticotropin releasing hormone receptor 1)
- CSNK2A1 (casein kinase 2 alpha 1)
- CSNK2A2 (casein kinase 2 alpha 2)
- CTBP1 (C-terminal binding protein 1)
- CTNNB1 (catenin beta 1)
- CXCR2 (C-X-C motif chemokine receptor 2)
- DRD1 (dopamine receptor D1)
- DRD2 (dopamine receptor D2)
- EGFR (epidermal growth factor receptor)
- EP300 (EP300 lysine acetyltransferase)
- FCP1 (F-cell production 1)
- FOS (Fos proto-oncogene, AP-1 transcription factor subunit)
- FUS (FUS DNA/RNA binding protein)
- GIPC1 (GIPC PDZ domain containing family member 1)
- GNAI2 (G protein subunit alpha i2)
- GNAQ (G protein subunit alpha q)
- GNAS (GNAS complex locus)
- GTF2B (general transcription factor IIB)
- HBFQTL2 (hereditary persistence of fetal hemoglobin, heterocellular)
- HBFQTL4 (Fetal hemoglobin QTL on chromosome 8)
- HBG1 (hemoglobin subunit gamma 1)
- HBG2 (hemoglobin subunit gamma 2)
- HDAC2 (histone deacetylase 2)
- HMGA2 (high mobility group AT-hook 2)
- HNF1A (HNF1 homeobox A)
- HNF1B (HNF1 homeobox B)
- HNF4A (hepatocyte nuclear factor 4 alpha)
- HSP90AA1 (heat shock protein 90 alpha family class A member 1)
- IGF1R (insulin like growth factor 1 receptor)
- IQGAP1 (IQ motif containing GTPase activating protein 1)
- JAK1 (Janus kinase 1)
- JAK2 (Janus kinase 2)
- KPNA2 (karyopherin subunit alpha 2)
- LHB (luteinizing hormone subunit beta)
- LHCGR (luteinizing hormone/choriogonadotropin receptor)
- MEN1 (menin 1)
- NCOR2 (nuclear receptor corepressor 2)
- NFKB1 (nuclear factor kappa B subunit 1)
- NHERF1 (NHERF family PDZ scaffold protein 1)
- NR2F1 (nuclear receptor subfamily 2 group F member 1)
- OPRD1 (opioid receptor delta 1)
- PIK3R1 (phosphoinositide-3-kinase regulatory subunit 1)
- PLAG1 (PLAG1 zinc finger)
- POU2F1 (POU class 2 homeobox 1)
- PPARA (peroxisome proliferator activated receptor alpha)
- PPP2CA (protein phosphatase 2 catalytic subunit alpha)
- PRKACA (protein kinase cAMP-activated catalytic subunit alpha)
- PTGIR (prostaglandin I2 receptor)
- PTK2 (protein tyrosine kinase 2)
- PTPN13 (protein tyrosine phosphatase non-receptor type 13)
- PTPRK (protein tyrosine phosphatase receptor type K)
- PTPRU (protein tyrosine phosphatase receptor type U)
- RELA (RELA proto-oncogene, NF-kB subunit)
- RGS18 (regulator of G protein signaling 18)
- SMAD1 (SMAD family member 1)
- STAT3 (signal transducer and activator of transcription 3)
- TFAP2A (transcription factor AP-2 alpha)
- THRA (thyroid hormone receptor alpha)
- TSHB (thyroid stimulating hormone subunit beta)
- TSHR (thyroid stimulating hormone receptor)
- VIPR1 (vasoactive intestinal peptide receptor 1)
